Organism: Mus musculus
Source: MSigDB 2026.2.Mm, Mammalian Phenotype Ontology

Members (8):
Gsc, Dlx5, Tbx22, Mn1, Trps1, Chuk, Kcnj2, Vax1

Set: MP_SMALL_VOMER_BONE
reduced size of the triangular flat bone of the nasal septum
Exact source: MP:0030266
